Gene list: PMC8948168-mmc3.xlsx-MNNG-HOS Ago Vs Ago Antag-Unnamed 1 TBX5
Species: Homo sapiens
Database: Enrichr library Rummagene transcription factors
Study: PMC8948168
Set type: gene sets mined from supplementary tables of open-access papers
Resource: https://rummagene.com/

Genes (191):
ACSS1, ADAM8, ADM, AFAP1L2, AGK, AIMP1, ALDOA, ALDOC, ANGPTL2, ANGPTL4, APOBEC3B, APOBEC3D, APOBEC3F, APOBEC3G, APOBEC3H, ARL4C, ARRB1, ATP9A, ATXN3, B3GNT7, BCL6, BGN, BMF, BMP8A, BMP8B,
BNIP3, BRD2, CADPS, CASK, CCDC112, CCDC150, CCDC88C, CCNG2, CD99L2, CDCP1, CDIN1, CDK7, CENPE, CEP290, CEP78, CGNL1, CHST15, COL1A1, COX4I1, CRABP2, CREB5, CSF1, CTNNBIP1, CYB561, CYTH4,
DBNDD1, DLG4, DOCK5, DPYSL5, ECM1, EFNB1, EGLN3, EIF3C, EIF3CL, EMP3, ENO2, EPOR, ESF1, F2RL3, FADS2, FAM187A, FN1, GDF15, GLDN, GPR63, GPRC5B, GPRC5C, HCFC1R1, HMX2, ICOSLG,
IFITM1, IFITM3, IGFBP3, IGFBP4, IGFBP5, IKBKB, IKBKE, IL2RB, INKA2, ISY1, ISY1-RAB43, ITGA10, ITPR1, JAGN1, JUP, KAT6B, KCNMA1, KCTD7, KIF20B, KIF27, KRT15, KRT80, KRT81, KRT86, LARS2,
LFNG, LGALS3BP, LONRF1, LSM14A, MAGED2, MDK, MMP2, MPHOSPH10, MRPS6, MT1X, MT2A, MYBL1, NCEH1, NDRG1, NKTR, NOC3L, NOMO1, NOMO2, NOMO3, OLFML2A, OPA1, OSBPL6, PDK2, PGM1, PLCXD1,
PPFIA4, PRDX2, PTRHD1, RAB12, RAB26, RAB3IP, RAMP1, RAPGEF2, REV1, RGCC, RNASE4, RNF152, RPH3AL, RTKN, S100A3, SCG2, SCUBE3, SDCCAG8, SEMA6B, SERPINF1, SH3PXD2B, SHANK3, SLC2A14, SLC2A3, SMIM11,
SOX4, SPTB, SRRD, ST3GAL1, STC1, STRIP2, SYT12, TASOR2, TBX2, TBXAS1, TENM4, TFPI2, THRA, TIMP3, TNC, TNFRSF19, TNFRSF21, TNNT1, TRAF3IP2, TRIB1, TRIB2, TRPV2, TSPAN9, TUBA1A, UAP1L1,
UROD, ZBTB7B, ZCCHC24, ZEB2, ZNF107, ZNF208, ZNF239, ZNF395, ZNF729, ZNF91, ZNF99, ZNG1A, ZNG1B, ZNG1C, ZNG1E, ZNG1F
